Organism: Homo sapiens
Source: Enrichr library GWAS Catalog 2025
Set type: genes mapped to variants associated with a trait
Resource: https://www.ebi.ac.uk/gwas

Genes (27):
APOC2, APOC4, APOE, ATG4C, ATP8B1, CDH11, CERS4, CLPTM1, CTNND2, DOCK7, EFCAB13, HNF1A, IL1R1, ITGB3, KPNB1, MEIS1, NPEPPS, PPARA, SAMSN1, SEC14L1, SEC61G, SH3BGRL2, SPTLC3, TBKBP1, USP1,
ZNF608, ZPR1

Set: VERY LONG-CHAIN SATURATED FATTY ACID LEVELS (FATTY ACID 20:0)
